Organism: Sus scrofa
Source: Gene Ontology annotations
Aspect: biological process
Evidence codes: IEA electronic annotation; ISS sequence or structural similarity

Genes annotated directly (3):
- ATM (ATM serine/threonine kinase): involved in, IEA; ISS
- RAG2 (recombination activating 2): involved in, IEA
- RAG1 (recombination activating 1): involved in, IEA; ISS

GO term: pre-B cell allelic exclusion
Expression of a single heavy chain allele during pre-B cell differentiation.
Identifier: GO:0002331
Synonyms: pre-B lymphocyte allelic exclusion
Parent terms: is a regulation of gene expression; part of pre-B cell differentiation
